Organism: Mus musculus
Source: miEAA, miRBase Seed family mature

microRNAs (1):
- mmu-miR-7655-3p

microRNA set: UUAUGAC
